GO term: regulation of cell morphogenesis
Species: Homo sapiens
Database: Gene Ontology annotations
Description: Any process that modulates the frequency, rate or extent of cell morphogenesis. Cell morphogenesis is the developmental process in which the shape of a cell is generated and organized.
Identifier: GO:0022604
Parent terms: is a regulation of anatomical structure morphogenesis
Regulates: regulates cell morphogenesis
Child terms with annotated genes: regulation of cell shape (100); positive regulation of cell morphogenesis (35); negative regulation of cell morphogenesis (1); regulation of unidimensional cell growth (1); regulation of neuron projection arborization (15); regulation of dendrite extension (24); regulation of platelet formation (2); regulation of lamellipodium morphogenesis (11)
Aspect: biological process
Evidence codes: IDA direct assay; IEA electronic annotation; IMP mutant phenotype

Genes annotated directly (6):
- CLDN3 (claudin 3): involved in, IMP (occurs in ovarian surface epithelial cell) PMID:16103090
- EFNA5 (ephrin A5): acts upstream of or within, IDA PMID:23242526
- FERMT2 (FERM domain containing kindlin 2): involved in, IMP PMID:30254023
- SPARC (secreted protein acidic and cysteine rich): involved in, IDA PMID:15389586
- BCL9L (BCL9 like): involved in, IMP PMID:19328798
- CLDN4 (claudin 4): involved in, IMP (occurs in ovarian surface epithelial cell) PMID:16103090

Genes annotated directly: involved in, IEA (5):
- CNTN2 (contactin 2)
- CSF1R (colony stimulating factor 1 receptor)
- FMNL1 (formin like 1)
- FMNL2 (formin like 2)
- FMNL3 (formin like 3)

Further genes annotated to more specific terms (181):
PRAG1 CPNE9 CUX1 ITSN2 RHOG DBN1 BCL11A PAFAH1B1 NHERF1 NTNG1 DVL1 EPS8 ARHGEF18 ITGB2 NEDD4L MKLN1 PALMD FGD6 RHOBTB1 PLXNB1 SYT17 CCL3 DVL2 RAC1 FBXW8
KDR CCL24 CACNG7 SPRY3 SEMA3E HEXB CPNE6 NUMBL MYO10 PEAK3 FGR PRKDC DAPK3 PLXNC1 PARVB SPTB TBCCD1 DHX36 FGD5 CDC42EP2 TAOK2 MYO9A OSTN ARHGAP18 MACF1
PTK2 CFL1 PARVA ARHGAP15 DNMBP PARVG SMURF1 EPB41L3 MPL SPTA1 P2RY1 EPHB2 MYH10 F11R CDC42EP4 SS18L1 RIMS1 S100B POPDC1 RHOBTB2 NF2 LRP8 PLXNB2 CAMK2B SRC
LPAR1 CCL11 PTPRD STAU2 BAIAP2 CORO1C DVL3 OBSL1 SYT1 CAPRIN2 WDPCP SEPTIN7 CDKL3 DLG4 MAP3K13 FGD2 VIL1 EPHA4 CUL7 IL1RAPL1 SYNE3 ATP10A RASA1 RREB1 ARHGEF7
ENPP2 CCL7 PALM SYT4 HPN MFSD2A MAPRE3 RELN EZR RAC2 PRKN PLAA ANXA1 MOV10 SEMA4A FGD4 CORO1B CDC42EP1 ERMN HCK PALM2AKAP2 FAM171A1 PALM3 PTK2B RASAL1
CDC42EP5 FYN SLC30A1 RNF157 ANKRD27 KIT MIR21 VEGFA TBC1D24 FES BAMBI ARPIN ANAPC2 PLXNB3 CPNE8 CCL2 SYT2 SYT3 NTNG2 GRIP1 CAPRIN1 ALDOA WNT5A EEF2K FZD4
DLG1 PLXND1 UNC13A GPRASP3 CDKL5 PARP6 FGD3 RDX CDC42EP3 DMTN FGD1 SLC23A2 MARK2 C15orf62 SEMA4D CCL13 RAB21 CRK TPM1 KANK1 MSN COCH PDPN MUL1 RIMS2
ARAP1 CUX2 RAC3 MYH14 CD44 CPNE5
